# snRNA import into nucleus

Organism: Sus scrofa
Source: Gene Ontology annotations
Aspect: biological process
Evidence codes: IEA electronic annotation

The directed movement of snRNA, small nuclear ribonucleic acid into the nucleus.

Genes annotated directly (2):
- SNUPN (snurportin 1): involved in, IEA
- RAN (RAN, member RAS oncogene family): involved in, IEA

Identifier: GO:0061015
Parent terms: is a RNA import into nucleus; is a snRNA transport
